Set: Motor Cortex-cluster-SST+ NPY+ Layer 1-6 GABAergic Neuron
Species: Homo sapiens
Database: Enrichr library Azimuth 2023
Set type: marker genes of a cell type
Resource: https://azimuth.hubmapconsortium.org/

Genes (9):
- STAC (SH3 and cysteine rich domain)
- MCUB (mitochondrial calcium uniporter dominant negative subunit beta)
- SST (somatostatin)
- OTOF (otoferlin)
- NPY2R (neuropeptide Y receptor Y2)
- CRHBP (corticotropin releasing hormone binding protein)
- ANKRD34B (ankyrin repeat domain 34B)
- NOS1 (nitric oxide synthase 1)
- TENT5A (terminal nucleotidyltransferase 5A)
